PMC7349579 F2
Homo sapiens, Enrichr library PFOCR Pathways 2023

Study: PMC7349579
Set type: genes read from a pathway figure of a published paper
Resource: https://pfocr.wikipathways.org/

Genes (14):
APC, CD24, CD4, CD47, EPCAM, IL6, LRP5, LRP6, RPTOR, SMAD2, SMAD3, SMAD4, STAT3, TGFBR2
